# complement activation, lectin pathway

Organism: Macaca mulatta
Source: Gene Ontology annotations
Aspect: biological process
Evidence codes: IBA biological aspect of ancestor; IEA electronic annotation

Any process involved in the activation of any of the steps of the lectin pathway of the complement cascade which allows for the direct killing of microbes and the regulation of other immune processes.

Genes annotated directly (4):
- ALLC (allantoicase): involved in, IEA
- COLEC11 (collectin subfamily member 11): involved in, IEA
- MASP1 (MBL associated serine protease 1): involved in, IEA; IBA
- KRT1 (keratin 1): involved in, IEA

Genes annotated directly: involved in, IBA; IEA (6):
COLEC10 LOC712405 MBL2 MBL1 MASP2 FCN3

Genes annotated directly: involved in, IBA (4):
- FCN2 (ficolin 2)
- LOC701715
- SFTPA1 (surfactant protein A1)
- SFTPD (surfactant protein D)

Identifier: GO:0001867
Synonyms: complement cascade, lectin pathway
Parent terms: is a complement activation; is a innate immune response
